Abasic sugar-phosphate removal via the single-nucleotide replacement pathway
Rattus norvegicus, Reactome, Enrichment Map gene sets

Identifier: 10184217
Note: members projected from human orthologs

Genes (2):
Apex1, Polb
